Organism: Mus musculus
Source: NCI-Nature Pathway Interaction Database, Enrichment Map gene sets
Note: members projected from human orthologs

Genes (46):
- Kdm1a (lysine (K)-specific demethylase 1A)
- Rcan1 (regulator of calcineurin 1)
- Twist1 (twist basic helix-loop-helix transcription factor 1)
- Maml1 (mastermind like transcriptional coactivator 1)
- Myb (Myb proto-oncogene, transcription factor)
- Arnt (aryl hydrocarbon receptor nuclear translocator)
- Rbbp8 (retinoblastoma binding protein 8, endonuclease)
- Ar (androgen receptor)
- Hes1 (hes family bHLH transcription factor 1)
- Ghr (growth hormone receptor)
- Jak2 (Janus kinase 2)
- Hes6 (hairy and enhancer of split 6)
- Ncor2 (nuclear receptor co-repressor 2)
- Yy1 (YY1 transcription factor)
- Rbpj (recombination signal binding protein for immunoglobulin kappa J region)
- Maml2 (mastermind like transcriptional coactivator 2)
- Gata4 (GATA binding protein 4)
- Hey2 (hairy/enhancer-of-split related with YRPW motif 2)
- Notch1 (notch 1)
- Ptf1a (pancreas specific transcription factor, 1a)
- Rb1 (RB transcriptional corepressor 1)
- Kdr (kinase insert domain protein receptor)
- Neurog3 (neurogenin 3)
- Stat3 (signal transducer and activator of transcription 3)
- Crebbp (CREB binding protein)
- Ncoa1 (nuclear receptor coactivator 1)
- Gata6 (GATA binding protein 6)
- E2f1 (E2F transcription factor 1)
- Tcf3 (transcription factor 3)
- Spen (spen family transcription repressor)
- Hif1a (hypoxia inducible factor 1, alpha subunit)
- Ncor1 (nuclear receptor co-repressor 1)
- Hey1 (hairy/enhancer-of-split related with YRPW motif 1)
- Tle1 (transducin-like enhancer of split 1)
- Gaa (glucosidase, alpha, acid)
- Myod1 (myogenic differentiation 1)
- Camk2d (calcium/calmodulin-dependent protein kinase II, delta)
- Cdkn1b (cyclin dependent kinase inhibitor 1B)
- Gata1 (GATA binding protein 1)
- Parp1 (poly (ADP-ribose) polymerase family, member 1)
- Ascl1 (achaete-scute family bHLH transcription factor 1)
- Runx2 (runt related transcription factor 2)
- Ep300 (E1A binding protein p300)
- Cd4 (CD4 antigen)
- Ctbp1 (C-terminal binding protein 1)
- Hdac1 (histone deacetylase 1)

Pathway: Notch-mediated HES HEY network
